Organism: Schizosaccharomyces pombe
Source: PomBase single-locus phenotype annotations (part 1 of 3)

Genes whose perturbation gives this phenotype (957):
- aah1 (GPI-anchored glycosyl hydrolase family 13 protein): aah1delta (deletion, cell growth assay) PMID:37787768
- aah3: aah3delta (deletion, competitive growth assay) PMID:27558664; aah3delta (deletion, cell growth assay) PMID:18684775
- aat1: aat1delta (deletion, cell growth assay) PMID:18684775
- acl1: acl1delta (deletion, cell growth assay) PMID:37787768
- acp2: acp2delta (deletion, competitive growth assay) PMID:27558664
- ada1: ada1delta (deletion, cell growth assay) PMID:37787768
- ada2: ada2delta (deletion, competitive growth assay) PMID:27558664; ada2delta (deletion, cell growth assay) PMID:37787768
- ade2: ade2delta (deletion, cell growth assay) PMID:18684775
- ade8: ade8delta (deletion, cell growth assay) PMID:37787768; ade8.106 (unknown, Not assayed or wild type, cell growth assay) PMID:1448066
- ade9: ade9delta (deletion, cell growth assay) PMID:37787768
- adh1: adh1delta (deletion, cell growth assay) PMID:18684775
- adh4: adh4delta (deletion, cell growth assay) PMID:37787768
- adh8: adh8delta (deletion, cell growth assay) PMID:37787768
- adn3: adn3delta (deletion, cell growth assay) PMID:18684775
- ado1: ado1delta (deletion, cell growth assay) PMID:18684775
- agl1: agl1delta (deletion, cell growth assay) PMID:37787768
- aha1 (chaperone activator Aha1): aha1delta (deletion, cell growth assay) PMID:37787768
- aif1: aif1delta (deletion, cell growth assay) PMID:37787768
- aim18: aim18delta (deletion, cell growth assay) PMID:37787768
- akr1: akr1delta (deletion, competitive growth assay) PMID:27558664
- alg10: alg10delta (deletion, cell growth assay) PMID:37787768
- alg12: alg12delta (deletion, cell growth assay) PMID:37787768
- alg3: alg3delta (deletion, cell growth assay) PMID:37787768
- alg5: alg5delta (deletion, cell growth assay) PMID:37787768
- alg6: alg6delta (deletion, cell growth assay) PMID:37787768
- alo1: alo1delta (deletion, cell growth assay) PMID:18684775
- alp14: alp14delta (deletion, cell growth assay) PMID:37787768; alp14delta (deletion, cell growth assay) PMID:18684775
- alp7 (kinetochore-associated protein Alp7): alp7delta (deletion, cell growth assay) PMID:37787768
- alt1 (alanine aminotransferase Alt1): alt1delta (deletion, cell growth assay) PMID:37787768; alt1delta (deletion, cell growth assay) PMID:18684775
- aly3 (arrestin-related substrate adaptor Aly3): aly3delta (deletion, cell growth assay) PMID:37787768
- amt3: amt3delta (deletion, cell growth assay) PMID:37787768
- any1: any1delta (deletion, cell growth assay) PMID:37787768
- apc14: apc14delta (deletion, cell growth assay) PMID:37787768
- aph1: aph1delta (deletion, cell growth assay) PMID:37787768
- apl1: apl1delta (deletion, cell growth assay) PMID:37787768
- apl2: apl2delta (deletion, cell growth assay) PMID:37787768
- apl3: apl3delta (deletion, cell growth assay) PMID:37787768; apl3delta (deletion, cell growth assay) PMID:18684775
- apl5: apl5delta (deletion, competitive growth assay) PMID:27558664; apl5delta (deletion, cell growth assay) PMID:37787768
- apl6: apl6delta (deletion, cell growth assay) PMID:37787768
- apm3 (AP-3 adaptor complex subunit Apm3): apm3delta (deletion, competitive growth assay) PMID:27558664; apm3delta (deletion, cell growth assay) PMID:37787768
- aps2: aps2delta (deletion, cell growth assay) PMID:37787768
- aps3: aps3delta (deletion, cell growth assay) PMID:37787768
- are1: are1delta (deletion, cell growth assay) PMID:37787768
- are2: are2delta (deletion, cell growth assay) PMID:37787768
- arf6: arf6delta (deletion, cell growth assay) PMID:18684775
- arp10: arp10delta (deletion, cell growth assay) PMID:37787768
- arp42: arp42delta (deletion, cell growth assay) PMID:37787768; arp42delta (deletion, cell growth assay) PMID:18684775
- arp6: arp6delta (deletion, cell growth assay) PMID:37787768
- arp8: arp8delta (deletion, cell growth assay) PMID:37787768; arp8delta (deletion, cell growth assay) PMID:18684775
- arp9: arp9delta (deletion, cell growth assay) PMID:37787768
- ash2: ash2delta (deletion, competitive growth assay) PMID:27558664; ash2delta (deletion, cell growth assay) PMID:37787768; ash2delta (deletion, cell growth assay) PMID:18684775
- ask1: ask1delta (deletion, cell growth assay) PMID:18684775
- asl1: asl1delta (deletion, cell growth assay) PMID:37787768
- atb2: atb2delta (deletion, cell growth assay) PMID:18684775
- atf1: atf1delta (deletion, cell growth assay) PMID:37787768
- atg6: atg6delta (deletion, cell growth assay) PMID:37787768
- atm1: atm1delta (deletion, cell growth assay) PMID:16849797
- atp10: atp10delta (deletion, cell growth assay) PMID:37787768
- atp12: atp12delta (deletion, cell growth assay) PMID:37787768
- atp16: atp16delta (deletion, cell growth assay) PMID:37787768
- atp17: atp17delta (deletion, cell growth assay) PMID:37787768
- atp23: atp23delta (deletion, cell growth assay) PMID:37787768
- aut12: mon1delta (deletion, competitive growth assay) PMID:27558664; mon1delta (deletion, cell growth assay) PMID:37787768
- ayr2: ayr2delta (deletion, cell growth assay) PMID:18684775
- azr1: azr1delta (deletion, competitive growth assay) PMID:27558664
- bag101: bag101delta (deletion, cell growth assay) PMID:37787768
- bag102: bag102delta (deletion, cell growth assay) PMID:18684775
- bch1 (ChAPs family protein): bch1delta (deletion, competitive growth assay) PMID:27558664; bch1delta (deletion, cell growth assay) PMID:37787768
- bcs1: bcs1delta (deletion, cell growth assay) PMID:37787768
- bdc1: bdc1delta (deletion, cell growth assay) PMID:37787768
- bdf2: bdf2delta (deletion, cell growth assay) PMID:37787768; bdf2delta (deletion, cell growth assay) PMID:18684775
- bfr1: bfr1delta (deletion, cell growth assay) PMID:37787768
- bhd1: bhd1delta (deletion, competitive growth assay) PMID:27558664
- bor1: bor1delta (deletion, cell growth assay) PMID:18684775
- bot1: bot1delta (deletion, cell growth assay) PMID:37787768
- bqt1: bqt1delta (deletion, cell growth assay) PMID:37787768
- bro1: bro1delta (deletion, cell growth assay) PMID:37787768
- bsd1: bsd1delta (deletion, cell growth assay) PMID:37787768
- bub1: bub1delta (deletion, cell growth assay) PMID:37787768
- bun62: bun62delta (deletion, cell growth assay) PMID:37787768; bun62delta (deletion, cell growth assay) PMID:18684775
- caa1: caa1delta (deletion, cell growth assay) PMID:37787768
- caf1: caf1delta (deletion, cell growth assay) PMID:18684775
- cbp4: cbp4delta (deletion, cell growth assay) PMID:37787768
- cch1: cch1delta (deletion, competitive growth assay) PMID:27558664
- ccp1: ccp1delta (deletion, cell growth assay) PMID:37787768
- ccs1: ccs1delta (deletion, competitive growth assay) PMID:27558664; ccs1delta (deletion, cell growth assay) PMID:37787768; ccs1delta (deletion, cell growth assay) PMID:15107426
- cdm1: cdm1delta (deletion, cell growth assay) PMID:37787768
- cdt2: cdt2delta (deletion, cell growth assay) PMID:37787768
- cem1: cem1delta (deletion, competitive growth assay) PMID:27558664
- cfh1: cfh1delta (deletion, cell growth assay) PMID:37787768
- cfr1: cfr1delta (deletion, cell growth assay) PMID:37787768
- cgs1: cgs1delta (deletion, cell growth assay) PMID:18684775
- cgs2: cgs2delta (deletion, cell growth assay) PMID:37787768
- chr4: chr4delta (deletion, cell growth assay) PMID:37787768
- chs2: chs2delta (deletion, cell growth assay) PMID:37787768
- cid11: cid11delta (deletion, competitive growth assay) PMID:27558664
- cid14: cid14delta (deletion, cell growth assay) PMID:37787768
- cig1: cig1delta (deletion, cell growth assay) PMID:37787768
- cig2: cig2delta (deletion, cell growth assay) PMID:37787768
- ckb2: ckb2delta (deletion, cell growth assay) PMID:37787768
- cki1: cki1delta (deletion, cell growth assay) PMID:37787768
- ckk2: ckk2delta (deletion, cell growth assay) PMID:37787768
- clg1: clg1delta (deletion, cell growth assay) PMID:37787768
- clr2: clr2delta (deletion, cell growth assay) PMID:37787768
- clr3: clr3delta (deletion, cell growth assay) PMID:37787768; clr3delta (deletion, cell growth assay) PMID:18684775
- cmb1: cmb1delta (deletion, cell growth assay) PMID:37787768
- cmc1: cmc2delta (deletion, cell growth assay) PMID:37787768; cmc2delta (deletion, cell growth assay) PMID:18684775
- cmr2: cmr2delta (deletion, cell growth assay) PMID:37787768
- cmt1 (catechol O-methyltransferase 1): cmt1delta (deletion, cell growth assay) PMID:18684775
- cmt2: cmt2delta (deletion, cell growth assay) PMID:37787768
- cnt5: cnt5-C1 (unknown, Not assayed or wild type, cell growth assay) PMID:19076239; cnt5delta (deletion, cell growth assay) PMID:37787768; cnt5delta (deletion, cell growth assay) PMID:19076239
- cnt6: cnt6delta (deletion, cell growth assay) PMID:18684775
- coq10: coq10delta (deletion, competitive growth assay) PMID:27558664; coq10delta (deletion, cell growth assay) PMID:18684775
- coq11: coq11delta (deletion, cell growth assay) PMID:37787768; coq11delta (deletion, cell growth assay) PMID:18684775
- coq12: coq12delta (deletion, cell growth assay) PMID:18684775
- coq3 (hexaprenyldihydroxybenzoate methyltransferase Coq3): coq3delta (deletion, competitive growth assay) PMID:27558664; coq3delta (deletion, cell growth assay) PMID:18684775
- coq4: coq4delta (deletion, competitive growth assay) PMID:27558664; coq4delta (deletion, cell growth assay) PMID:18684775
- coq5: coq5delta (deletion, competitive growth assay) PMID:27558664; coq5delta (deletion, cell growth assay) PMID:18684775
- coq7: coq7delta (deletion, cell growth assay) PMID:18684775
- coq8: coq8delta (deletion, cell growth assay) PMID:21818608; coq8delta (deletion, cell growth assay) PMID:27005325
- coq9: coq9delta (deletion, competitive growth assay) PMID:27558664
- cox17: cox17delta (deletion, cell growth assay) PMID:37787768
- cox7 (cytochrome c oxidase subunit VII Cox7): cox7delta (deletion, cell growth assay) PMID:37787768
- coy1: coy1delta (deletion, cell growth assay) PMID:37787768
- cph1: cph1delta (deletion, cell growth assay) PMID:37787768; cph1delta (deletion, cell growth assay) PMID:18684775
- cpn1: cpn1delta (deletion, cell growth assay) PMID:37787768
- cqd1: cqd1delta (deletion, cell growth assay) PMID:37787768
- csc1: csc1delta (deletion, cell growth assay) PMID:37787768
- csc3 (WD repeat-containing protein): csc3delta (deletion, cell growth assay) PMID:37787768
- csc4: csc4delta (deletion, cell growth assay) PMID:37787768
- csi1: csi1delta (deletion, cell growth assay) PMID:18684775
- csn1: csn1delta (deletion, cell growth assay) PMID:37787768
- csn2: csn2delta (deletion, cell growth assay) PMID:37787768
- css1: css1delta (deletion, cell growth assay) PMID:37787768
- csx1: csx1delta (deletion, cell growth assay) PMID:37787768; csx1delta (deletion, cell growth assay) PMID:18684775; csx1delta (deletion, cell growth assay) PMID:25375137
- ctf8 (DNA replication factor C complex subunit Ctf8): ctf8delta (deletion, cell growth assay) PMID:37787768
- ctl1: ctl1delta (deletion, cell growth assay) PMID:18684775
- ctu1: ctu1delta (deletion, cell growth assay) PMID:18684775
- cue1: cue1delta (deletion, cell growth assay) PMID:37787768
- cuf1: cuf1delta (deletion, competitive growth assay) PMID:27558664; cuf1delta (deletion, cell growth assay) PMID:18684775
- cuf2: cuf2delta (deletion, cell growth assay) PMID:18684775
- cut20: cut20-100 (unknown, Not assayed or wild type, microscopy) PMID:10526233
- cut4 (anaphase-promoting complex platform subcomplex scaffold subunit Apc1): cut4-533 (unknown, Not assayed or wild type, cell growth assay) PMID:10526233; cut4-533 (unknown, Not assayed or wild type, cell growth assay) PMID:8918880
- cut8: cut8delta (deletion, competitive growth assay) PMID:27558664; cut8delta (deletion, cell growth assay) PMID:18684775
- cwf29: cwf29delta (deletion, cell growth assay) PMID:37787768
- cyb502: cyb502delta (deletion, cell growth assay) PMID:37787768
- cyc3: cyc3delta (deletion, cell growth assay) PMID:37787768
- cyk3: cyk3delta (deletion, cell growth assay) PMID:37787768
- cyp9: cyp9delta (deletion, cell growth assay) PMID:37787768
- cys11: cys11delta (deletion, competitive growth assay) PMID:27558664; cys11delta (deletion, cell growth assay) PMID:37787768; cys11delta (deletion, cell growth assay) PMID:18684775
- cys2: cys2delta (deletion, competitive growth assay) PMID:27558664
- dad1: dad1delta (deletion, cell growth assay) PMID:18684775
- dad2: dad2delta (deletion, cell growth assay) PMID:18684775
- dad5: dad5delta (deletion, cell growth assay) PMID:18684775
- dal1: dal1delta (deletion, cell growth assay) PMID:37787768
- dal2: dal2delta (deletion, cell growth assay) PMID:37787768
- dam1: dam1delta (deletion, cell growth assay) PMID:18684775
- dbl2: dbl2delta (deletion, cell growth assay) PMID:18684775
- dbl6: dbl6delta (deletion, cell growth assay) PMID:37787768
- dbp7: dbp7delta (deletion, cell growth assay) PMID:37787768
- dcr1: dcr1delta (deletion, cell growth assay) PMID:37787768
- ddr48: ddr48delta (deletion, cell growth assay) PMID:37787768
- def1 (RNAPII degradation factor Def1): def1delta (deletion, cell growth assay) PMID:37787768
- deg1 (tRNA-pseudouridine synthase): deg1delta (deletion, cell growth assay) PMID:18684775
- dfg502: dfg502delta (deletion, cell growth assay) PMID:37787768
- dhc1: dhc1delta (deletion, cell growth assay) PMID:37787768
- dhm1: dhm1delta (deletion, cell growth assay) PMID:37787768
- dhx29: dhx29delta (deletion, cell growth assay) PMID:37787768
- did4: did4delta (deletion, cell growth assay) PMID:37787768
- dip1: dip1delta (deletion, cell growth assay) PMID:37787768
- dlc1: dlc1delta (deletion, cell growth assay) PMID:37787768
- dlc2: dlc2delta (deletion, cell growth assay) PMID:37787768
- dma1: dma1delta (deletion, cell growth assay) PMID:37787768
- dnf2: dnf2delta (deletion, cell growth assay) PMID:37787768; dnf2delta (deletion, cell growth assay) PMID:18684775
- dop1: dop1delta (deletion, competitive growth assay) PMID:27558664; dop1delta (deletion, cell growth assay) PMID:37787768
- dpe1 (dipeptidyl peptidase): dpe1delta (deletion, cell growth assay) PMID:37787768
- dpe2: dpe2delta (deletion, cell growth assay) PMID:37787768
- dph3: dph3delta (deletion, cell growth assay) PMID:37787768
- dps1: dps1delta (deletion, competitive growth assay) PMID:27558664
- dsc3: dsc3delta (deletion, cell growth assay) PMID:18684775
- duf8901: duf8901delta (deletion, cell growth assay) PMID:18684775
- dug1 (dipeptidase Dug1): dug1delta (deletion, competitive growth assay) PMID:27558664; dug1delta (deletion, cell growth assay) PMID:37787768; dug1delta (deletion, cell growth assay) PMID:18684775
- eaf7: eaf7delta (deletion, cell growth assay) PMID:37787768
- eca39: eca39delta (deletion, cell growth assay) PMID:37787768
- edc3: edc3delta (deletion, cell growth assay) PMID:37787768
- efc25: efc25delta (deletion, cell growth assay) PMID:37787768; efc25delta (deletion, cell growth assay) PMID:18684775
- egt1 (ergothioneine biosynthesis protein Egt1): egt1delta (deletion, cell growth assay) PMID:37787768
- elf1: elf1delta (deletion, cell growth assay) PMID:37787768
- elg1 (DNA replication factor C complex subunit Elg1): elg1delta (deletion, cell growth assay) PMID:37787768
- ell1: ell1delta (deletion, cell growth assay) PMID:37787768
- elp2: elp2delta (deletion, cell growth assay) PMID:37787768
- elp3: elp3delta (deletion, cell growth assay) PMID:37787768; elp3delta (deletion, cell growth assay) PMID:18684775
- elp4: elp4delta (deletion, cell growth assay) PMID:37787768
- ely5: ely5delta (deletion, cell growth assay) PMID:37787768
- emc1: emc1delta (deletion, competitive growth assay) PMID:27558664
- emc10: emc10delta (deletion, cell growth assay) PMID:37787768; emc10delta (deletion, cell growth assay) PMID:18684775
- emc4: emc4delta (deletion, cell growth assay) PMID:18684775
- emc6: emc6delta (deletion, cell growth assay) PMID:37787768; emc6delta (deletion, cell growth assay) PMID:18684775
- emc7: emc7delta (deletion, cell growth assay) PMID:37787768
- eme1: eme1delta (deletion, cell growth assay) PMID:37787768
- emr1: emr1delta (deletion, cell growth assay) PMID:37787768
- eng2 (endo-1,3(4)-beta-glucanase): eng2delta (deletion, cell growth assay) PMID:37787768
- ent3: ent3delta (deletion, cell growth assay) PMID:37787768; ent3delta (deletion, cell growth assay) PMID:18684775
- eos1: eos1delta (deletion, cell growth assay) PMID:37787768
- epr1: epr1delta (deletion, cell growth assay) PMID:37787768
- erd2: erd2delta (deletion, cell growth assay) PMID:37787768
- erf2: erf2delta (deletion, cell growth assay) PMID:37787768; erf2delta (deletion, cell growth assay) PMID:18684775
- erf4: erf4delta (deletion, cell growth assay) PMID:18684775
- erg4: erg4delta (deletion, competitive growth assay) PMID:27558664
- eri1: eri1delta (deletion, cell growth assay) PMID:37787768
- erj5: erj5delta (deletion, cell growth assay) PMID:37787768
- erp2 (COPII-coated vesicle-associated protein Erp2/3/4): erp2delta (deletion, cell growth assay) PMID:37787768
- erp5: erp5delta (deletion, cell growth assay) PMID:37787768
- erv29: erv29delta (deletion, cell growth assay) PMID:37787768
- exg1: exg1delta (deletion, cell growth assay) PMID:34984977
- exg2 (glucan glucosidase exg2): exg2delta (deletion, cell growth assay) PMID:37787768
- exo70 (exocyst complex subunit Exo70): exo70delta (deletion, cell growth assay) PMID:37787768
- fan1 (fanconi-associated nuclease 1): fan1delta (deletion, cell growth assay) PMID:37787768
- fau1: fau1delta (deletion, cell growth assay) PMID:37787768
- fep1: fep1delta (deletion, cell growth assay) PMID:37787768
- fet4: fet4delta (deletion, cell growth assay) PMID:37787768
- fft3: fft3delta (deletion, cell growth assay) PMID:37787768; fft3delta (deletion, cell growth assay) PMID:18684775; fft3delta (deletion, cell growth assay) PMID:28218250
- fhn1: fhn1delta (deletion, cell growth assay) PMID:37787768
- fic1: fic1delta (deletion, cell growth assay) PMID:37787768; fic1delta (deletion, cell growth assay) PMID:18684775
- fio1: fio1delta (deletion, competitive growth assay) PMID:27558664
- fis1: fis1delta (deletion, cell growth assay) PMID:37787768
- fma1: fma1delta (deletion, cell growth assay) PMID:18684775
- fma2 (methionine aminopeptidase Fma2): fma2delta (deletion, cell growth assay) PMID:37787768
- fmd3: fmd3delta (deletion, cell growth assay) PMID:18684775
- for3: for3delta (deletion, cell growth assay) PMID:37787768
- fpb26: fbp26delta (deletion, cell growth assay) PMID:37787768
- frp1: frp1delta (deletion, cell growth assay) PMID:35079912
- frp2: frp2delta (deletion, cell growth assay) PMID:37787768
- fsc1: fsc1delta (deletion, cell growth assay) PMID:37787768
- fsf1: fsf1delta (deletion, cell growth assay) PMID:37787768
- fsv1: fsv1delta (deletion, competitive growth assay) PMID:27558664; fsv1delta (deletion, cell growth assay) PMID:37787768
- ftp105: hid1delta (deletion, cell growth assay) PMID:18684775
- gal1: gal1delta (deletion, cell growth assay) PMID:37787768
- gas4: gas4delta (deletion, cell growth assay) PMID:18684775
- gcn20: gcn20delta (deletion, cell growth assay) PMID:37787768
- gcn3: gcn3delta (deletion, cell growth assay) PMID:37787768; gcn3delta (deletion, cell growth assay) PMID:18684775
- gcn5: gcn5delta (deletion, competitive growth assay) PMID:27558664; gcn5delta (deletion, cell growth assay) PMID:37787768; gcn5delta (deletion, cell growth assay) PMID:18684775
- gcs1: gcs1delta (deletion, cell growth assay) PMID:37787768; gcs1delta (deletion, cell growth assay) PMID:18684775; gcs1delta (deletion, cell growth assay) PMID:27005325
- gcs2: gcs2delta (deletion, competitive growth assay) PMID:27558664; gcs2delta (deletion, cell growth assay) PMID:37787768
- gdt2: gdt2delta (deletion, cell growth assay) PMID:37787768
- get4: get4delta (deletion, cell growth assay) PMID:37787768
- ggg1: ggg1delta (deletion, cell growth assay) PMID:37787768
- gid8: gid8delta (deletion, competitive growth assay) PMID:27558664
- gih35: gih35delta (deletion, cell growth assay) PMID:37787768; gih35delta (deletion, cell growth assay) PMID:18684775
- git5: git5delta (deletion, cell growth assay) PMID:18684775
- gld1: gld1delta (deletion, cell growth assay) PMID:37787768
- glm2: glm2delta (deletion, cell growth assay) PMID:37787768
- gls2: gls2delta (deletion, cell growth assay) PMID:18684775
- gma12: gma12delta (deletion, cell growth assay) PMID:37787768
- gmf1: gmf1delta (deletion, competitive growth assay) PMID:27558664
- gmh1: gmh1delta (deletion, competitive growth assay) PMID:27558664; gmh1delta (deletion, cell growth assay) PMID:37787768
- gmh2: gmh2delta (deletion, cell growth assay) PMID:37787768
- gmh6: gmh6delta (deletion, cell growth assay) PMID:37787768
- gms2: gms2delta (deletion, cell growth assay) PMID:18684775
- gor2: gor2delta (deletion, cell growth assay) PMID:37787768
- gos1: gos1delta (deletion, cell growth assay) PMID:37787768
- gpa1: gpa1delta (deletion, cell growth assay) PMID:37787768
- gpd1: gpd1delta (deletion, competitive growth assay) PMID:27558664
- gpd2: gpd2delta (deletion, cell growth assay) PMID:37787768
- gpi13: gpi13delta (deletion, cell growth assay) PMID:18684775
- gpt1: gpt1delta (deletion, cell growth assay) PMID:37787768
- grp1: grp1delta (deletion, cell growth assay) PMID:37787768
- grp2: grp2delta (deletion, competitive growth assay) PMID:27558664
- grx3: grx3delta (deletion, cell growth assay) PMID:18684775
- grx5: grx5delta (deletion, cell growth assay) PMID:37787768
- gsa1: gsa1-MN101 (other, Not assayed or wild type, cell growth assay) PMID:8914526; gsa1-MN101 (other, Not assayed or wild type, cell growth assay) PMID:9291132; gsa1-MN101 (other, Not assayed or wild type, cell growth assay) PMID:1958212; 4 more
- gsk31 (serine/threonine protein kinase Gsk31): gsk31delta (deletion, cell growth assay) PMID:37787768
- gst1: gst1delta (deletion, cell growth assay) PMID:37787768
- gst2: gst2delta (deletion, cell growth assay) PMID:37787768
- gst3: gst3delta (deletion, cell growth assay) PMID:18684775
- gto2: gto2delta (deletion, cell growth assay) PMID:37787768
- gtr1 (Gtr1/RagA G protein Gtr1): gtr1delta (deletion, cell growth assay) PMID:37787768
- gyp1: gyp1delta (deletion, cell growth assay) PMID:18684775
- gyp10: gyp10delta (deletion, cell growth assay) PMID:37787768
- gyp2 (GTPase-activating protein Gyp2): gyp2delta (deletion, cell growth assay) PMID:37787768
- gyp51: gyp51delta (deletion, cell growth assay) PMID:37787768
- gyp7: gyp7delta (deletion, cell growth assay) PMID:37787768
- hac1: hac1delta (deletion, cell growth assay) PMID:18684775
- hal3: hal3delta (deletion, cell growth assay) PMID:37787768
- hal4: hal4-1 (amino_acid_mutation, Not assayed or wild type, cell growth assay) PMID:16164595; hal4delta (deletion, cell growth assay) PMID:16164595
- hap2: hap2delta (deletion, cell growth assay) PMID:18684775
- hem14: hem14delta (deletion, cell growth assay) PMID:37787768
- hem25: hem25delta (deletion, cell growth assay) PMID:18684775
- hht1: hht1delta (deletion, cell growth assay) PMID:37787768
- hip3: hip3delta (deletion, cell growth assay) PMID:37787768
- his1 (ATP phosphoribosyltransferase): his1delta (deletion, cell growth assay) PMID:37787768
- hmt1 (vacuolar phytochelatin and glutathione S-conjugate ABC family transmembrane transporter Hmt1): hmt1delta (deletion, competitive growth assay) PMID:27558664; hmt1delta (deletion, cell growth assay) PMID:37787768; hmt1delta (deletion, cell growth assay) PMID:18684775; 7 more
- hmt2 (sulfide-quinone oxidoreductase): hmt2-E396K (amino_acid_mutation, Not assayed or wild type, cell growth assay) PMID:10224084; hmt2delta (deletion, competitive growth assay) PMID:27558664; hmt2delta (deletion, cell growth assay) PMID:18684775; 3 more
- hob3: hob3delta (deletion, cell growth assay) PMID:37787768
- hom6: hom6delta (deletion, cell growth assay) PMID:37787768
- hos2: hos2delta (deletion, cell growth assay) PMID:37787768
- hpz2: hpz2delta (deletion, cell growth assay) PMID:37787768
- hrd302: hrd302delta (deletion, cell growth assay) PMID:37787768
- hrp3: hrp3delta (deletion, cell growth assay) PMID:37787768; hrp3delta (deletion, cell growth assay) PMID:18684775
- hsf1: hsf1delta476-609 (partial_amino_acid_deletion, Not assayed or wild type, cell growth assay) PMID:10071222; hsf1delta267-410 (partial_amino_acid_deletion, Not assayed or wild type, cell growth assay) PMID:10071222; hsf1delta411-504 (partial_amino_acid_deletion, Not assayed or wild type, cell growth assay) PMID:10071222; 1 more
- hsp3101: hsp3101delta (deletion, cell growth assay) PMID:37787768
- hsp3103: hsp3103delta (deletion, cell growth assay) PMID:37787768
- hsr1 (DNA-binding transcription factor Hsr1): hsr1delta (deletion, cell growth assay) PMID:37787768
- hua1: hua1delta (deletion, competitive growth assay) PMID:27558664
- hus5 (small ubiquitin-like modifier-conjugating enzyme Hus5): hus5delta (deletion, cell growth assay) PMID:37787768
- iah1: iah1delta (deletion, cell growth assay) PMID:18684775
- icl1: icl1delta (deletion, cell growth assay) PMID:37787768
- idn1: idn1delta (deletion, cell growth assay) PMID:37787768
- iec1: iec1delta (deletion, cell growth assay) PMID:19933844
- ies2 (Ino80 complex subunit Ies2): ies2delta (deletion, cell growth assay) PMID:18684775
- ies6: ies6delta (deletion, cell growth assay) PMID:37787768
- igo1: igo1delta (deletion, cell growth assay) PMID:37787768
- ilv3: ilv3delta (deletion, cell growth assay) PMID:37787768
- ilv5: ilv5delta (deletion, cell growth assay) PMID:37787768
- ime4: ime4delta (deletion, cell growth assay) PMID:37787768
- imp2: imp2delta (deletion, cell growth assay) PMID:37787768

Phenotype: sensitive to cadmium
A phenotype observed in the vegetative growth phase of the life cycle in which cells show increased sensitivity to cadmium. Cells stop growing (and may die) at a concentration of cadmium ions that allows wild type cells to grow.
Identifier: FYPO:0000096
Synonyms: hypersensitive to cadmium; sensitive to cadmium during vegetative growth; sensitive to cadmium ions
Parent terms: is a increased sensitivity to chemical during vegetative growth
